Set: NCIH1155 LUNG TenPx26
Species: Homo sapiens
Database: Enrichr library CCLE Proteomics 2020
Set type: proteins with high abundance in a cell line or tissue by mass spectrometry
Resource: https://portals.broadinstitute.org/ccle

Genes (1036):
VASH1, DNAJB5, CHAF1B, WDR13, SHROOM1, ATP6V1G1, RAD54B, CFAP36, HDAC2, FIRRM, MDK, ADPRH, IFT57, TUBD1, RRM2, GNG4, MAP1LC3B2, RFESD, ABTB1, TXNDC16, FAM161A, GTSE1, PRPS1, DVL2, ELAVL4,
SARM1, EDRF1, MEIOC, TTC7B, CENPQ, KLHDC2, DHX30, SVBP, CFL2, NETO2, DDX3X, MYH10, CDH10, SPAG5, ITGA10, MORF4L2, ZER1, CD93, CHURC1-FNTB, GPRIN3, IFT88, DNAJC6, NUF2, UBXN2A, ZC2HC1A,
ELAVL3, TBCE, LRRC41, CABLES2, ZFTA, SLK, FGF1, WDR48, ABCB11, NCAPG2, DPYSL4, HSF2, PLEKHG2, TET2, UCK1, TEX30, CYREN, SPIN2B, PDE4D, GPM6B, KIF5A, HOXB6, KLHL14, TUBB2A, MACIR,
RELL1, RGS17, CEP78, SPA17, CHRDL2, PRKAR2B, SDK1, JPT1, FAAP24, CCNDBP1, GNG5, HECW2, FADS2, UCK2, PARD6A, SLAIN1, RTL8C, FGL1, PER1, KATNAL1, ATG2B, STRADB, PDGFRL, ROGDI, PBDC1,
PNMA5, PPP2CB, SLC4A8, ARL10, TBC1D24, POLE4, PRKD1, VLDLR, TMEM128, WDR47, CSPP1, APOL2, DPH7, HBZ, GEN1, TRIM36, LFNG, CHST12, TBC1D25, KIF4B, ELK1, TCEAL5, NKX2-1, ARHGEF6, EID1,
ZBTB33, DDX25, EEF1D, WARS1, MTMR7, DNAJC12, CLVS2, RBX1, PRKACG, SLC4A1AP, KCTD5, SPIN3, KIF4A, KHDRBS2, PHKA2, GEMIN8, PPM1G, KATNB1, CALB1, SYN1, BBS4, STIL, FBXL15, FANCI, CCSAP,
VGF, RANGRF, TP73, NAA40, FHIP2B, LRP8, SRCIN1, E2F6, DGCR6, ADGRL1, GDAP1, ZBTB10, GARRE1, NRCAM, RABEP1, APPBP2, KLHL15, CPNE2, NCKAP5, CENPU, ULK3, CDC45, PRRC2B, CCDC32, PSMC3IP,
NUDT15, DNM1, ANO8, ENKD1, THSD7A, MAGEA3, GSTM3, ELAVL2, BACE1, MED12L, SLC22A17, PRAF2, GPN2, SELENOO, SCAPER, SRPX, HARS1, UBL4A, MAPRE3, GDPD1, N4BP2L1, R3HCC1, ZYG11B, TRAPPC14, CHAF1A,
LIPE, WNK3, DPP10, WASF3, SYAP1, NKD1, SEPTIN4, CDKN2D, NR2F1, PAGE1, TRO, TMED8, MAP3K3, TSPAN7, TRDMT1, ARPIN, CNTN1, TXLNA, TM6SF1, KIF26B, ARL6, CHM, CCP110, UBQLN2, CACNA2D2,
NPTXR, COMMD9, YTHDF3, ST18, LRCH2, ARMCX2, DNAJC7, MACROH2A2, EIF2B3, TADA2A, HOXD9, STXBP5, PCBP4, MYH3, RNF138, CLMP, DPYSL5, SNX12, ICA1, SCIN, DZIP3, PAGR1, KPNA6, NAP1L5, CIAO1,
CCNA2, ANKHD1, EXO1, SCG3, FNBP1, PPP2R3B, ANXA6, KLC2, FAM186A, PRIM2, SEMA4F, PFKFB4, ANKRD52, BAG6, E2F2, RAC3, OTULINL, GBA2, FBRSL1, SEPTIN3, GGT5, EPHA4, ALKBH6, PHF19, TAB3,
RETREG2, PDK3, TPPP, HDAC4, CAMKK1, SHF, DACH1, SOBP, POMK, CENPI, CHRD, TUBA1B, ABI2, TANC2, SNAP91, CYB5A, ATL1, FXYD6, NKIRAS2, ANKRD13B, APOBEC3A, SLC2A13, CAPRIN1, GDI1, HAUS4,
ARMCX4, NOVA1, RASIP1, SAPCD2, METTL6, RMND5A, PICK1, RAD51C, PCBP3, TCN2, DPF1, NUDT11, NDN, SLC45A4, EEF2KMT, PREPL, ZNF35, NAPA, MAP2K4, CALM2, CSGALNACT1, CCDC14, FIGNL1, ARHGEF4, ULBP1,
GUCY1B1, AK1, UBBP4, PBK, DYNLL1, PITX2, CLIC2, CCDC28B, ATXN10, CDC25B, GRAMD1A, MORC4, TTC28, LRFN3, TSHZ1, DYNC2I2, PPP3CB, CRMP1, CASTOR2, HSBP1, MAPK8IP3, ATP6V1F, MTCL2, SYNM, LIG1,
HERC5, CDK4, C9orf72, ZNF286B, PUM1, PDE3B, GSKIP, ARSI, GPRASP2, LHFPL2, ANG, UBE2S, FZD8, UNC13A, MAGEA10, CEP112, MACROD2, HHEX, RANGAP1, RIC8B, CNRIP1, SRL, ZBTB8A, KIF2A, ELN,
ATAT1, AMN1, CCDC50, EVI5L, FAAP20, BTBD10, ITGA7, MAST2, SYT1, IQSEC1, NECAP1, HOXC10, RAP1GAP, KNSTRN, G3BP2, ZNF587B, PLA2G6, DENND5A, ZNF595, FAM167A, RALGAPA1, INHBE, H1-4, RAB3A, PRKACA,
YTHDF2, CTPS1, SLC6A15, FAM120C, PLCL2, TRIM9, FOXP1, NEUROD1, KIF21A, ABCA5, KDM5C, PDCL3, RCOR2, ARL3, SESN1, HOXB4, VHL, GPM6A, CRABP1, ANK2, SMARCAD1, POMT1, PSRC1, APLP1, GAGE3,
GPX7, TUBE1, KBTBD7, IPPK, DTNA, C10orf88, PCM1, DVL3, KBTBD8, NKIRAS1, ATP6V1B2, BCORL1, FUOM, GPRC5C, ANKRD54, MPP2, PPP2R1A, PPM1E, COPS3, DUSP23, TENT4A, SSX2IP, APOL1, FSD1, ACTR8,
GARS1, WDR44, RAB39B, OSBP2, CC2D1A, PSPH, E2F8, LCMT1, PELI2, CPVL, HPF1, SV2A, CELSR3, AZI2, GRB10, SNX22, IGFBPL1, TRIM46, SYP, PSMA7, KDM1A, UCHL1, PIBF1, TYW2, TRIML2,
RNF34, NCR3LG1, PKN3, SH3GL2, GSE1, NT5DC1, WHRN, ALK, E2F7, SLC25A25, PLCXD3, SYDE1, NCOA1, NUDT22, TMC6, PHGDH, KATNAL2, SLC22A5, ARMCX5, GSPT2, SELENOK, DTL, MAPT, PUM2, RC3H2,
CCN3, CXCR4, CEP85, ELOVL4, CDK5, FAF1, NPTX1, ZWINT, TET1, DKK3, MAP1A, ASRGL1, SNX17, FANCA, DNAJC15, CGREF1, STX1A, NOVA2, ULK1, FAM135A, RPAIN, TTC5, OLFM1, PTS, PMS2CL,
MAPK11, UBE2C, CDK5RAP2, WDR45, IGF2BP1, IRAK1, NFASC, PPP2CA, CBFA2T2, MRFAP1, ACCS, C1orf122, DMWD, MMADHC, MSRA, PELO, MYT1L, SUSD5, BBS1, ZBTB21, BTBD9, ARFGAP3, FANCG, INA, KLHL11,
KIF27, MTMR9, FAM13A, CPNE3, BMERB1, MFAP3L, DNAL1, KLHDC10, AS3MT, GRIPAP1, RUSC2, PCSK1N, MYEF2, RLIM, IRX5, FBXO9, NPTX2, PRDM8, EIF2B2, TNK1, HAUS1, LDB3, COMMD1, NRGN, C5orf22,
SGTB, TRAPPC4, GRAP2, RPL29, FAM168A, PAIP2, FEM1A, FXR2, SOS2, HLCS, MNS1, PELI3, STMN4, FAM20C, TCN1, KLHL18, PHYHIPL, ZDHHC13, PLA2G2D, TAGLN3, BRWD3, TRAPPC6B, SCLT1, IFITM2, TSNAX,
GAMT, BAALC, KLHL9, KLHL8, KLHL4, EIF2AK2, PPM1F, DPYSL2, PHLPP2, CTAG2, NEK2, LIN7A, GNG10, SEZ6L2, ANKMY2, UBE2W, RBM3, POLE2, BICDL1, CIBAR1, PJA1, BAG2, PTN, UBE2T, ECD,
SDK2, HAUS3, FAM174B, HOXD8, FLJ22184, IMPA1, LYSMD1, MAML1, SLC4A10, NAA38, TXLNG, USP1, UBE2V2, BBS2, ARMC7, ACLY, ATG4A, FANCL, GTF3A, LYSMD2, BLTP3B, DNA2, SMARCD1, USP31, ERO1B,
CERS1, BCDIN3D, DCTN4, BMAL1, ENO2, FUT1, NCKAP5L, FBXO42, TRANK1, FGF13, SLC38A4, KIF11, MTCL3, NLRC5, RTN1, TRAPPC12, CLSPN, CEP97, PCLAF, GABARAPL2, RBM20, KCTD9, YWHAE, AP3B2, ROS1,
KIF5C, DMXL2, BGN, DNM3, ZNF239, PABPC1, GAREM1, ZNF706, ABCB1, EGR1, TBX1, REG4, HECTD3, DLGAP5, ADSL, IP6K1, NME7, TUSC2, MINDY3, CENPS, EBF4, KATNBL1, SEPTIN8, RABGGTB, NEFL,
TCEAL3, IPO8, HAT1, PEX5L, HAPLN3, DUSP9, PAX5, SPAST, VWA3B, EDARADD, TUBG2, DALRD3, CEP131, KBTBD2, ZNF277, DONSON, ROBO1, ADD2, SCML2, CHST10, LCMT2, HSPA4L, PRPSAP1, DYNLT2B, MEX3B,
ELAPOR2, NUDC, STX12, TUBGCP4, KIAA1549, CLSTN3, TP53I11, ZSWIM8, FADS1, COPS6, RBPJ, PJA2, KIF1A, TPGS1, MAGEA2, EIF2AK1, LIMCH1, FGD1, TF, SALL2, FNBP1L, KLHDC3, APOBEC3B, ORC6, CLASRP,
GPRIN1, MPHOSPH9, STK33, DNMT3A, FSD1L, CPAP, PDE2A, RCOR1, IGSF10, TMOD2, BLTP3A, AMPD3, FSTL5, NDOR1, CHGB, FAAP100, KBTBD6, GSTM2, COCH, NPDC1, MAP1B, FANCB, TBC1D31, CPLX2, EBF1,
AUTS2, KIF3A, PCSK1, ACAP3, KCTD17, ATP2B2, BCL7C, CUEDC2, GNB5, CDKN3, MEA1, ELAPOR1, F8A1, TRIM35, CPTP, ITGB3BP, TUBB, LIMD2, DHPS, PIR, PPP2R5B, IRAK3, MAPK8, ZCCHC14, BLMH,
AK5, CYRIA, OSBPL6, CBARP, MTURN, PRIM1, RGS12, STAU2, ACTL6B, NEK4, MIEF1, CBY1, USP18, S100A1, HACE1, UBE2M, IFT27, ATP6V1H, SH3PXD2A, CTSF, SLITRK6, CHGA, GSK3B, MCF2L, ERCC6L,
MZT1, COMMD4, MGLL, CENPH, ANGPTL2, INSIG2, ECHDC2, AGT, KLHL25, TCF25, MTR, SORBS1, SNED1, MIER3, NPHP3, TCP11L1, SEMA4G, TOX, GLRX, TSR2, CKB, CADM2, ZHX1, UBA6, ADAM22,
GTPBP8, PSMA8, SYNGR1, OBSL1, SEPTIN5, STRA13, CHMP7, CELF4, UPRT, WTIP, PPFIA3, NLGN1, KPNA5, RBP7, FOXG1, RABGEF1, FAM234B, ZNF513, PPP1R3D, PPP2R5D, ROR2, CCNB1, CST1, TNFRSF19, CDK1,
STXBP1, CHD7, EBF3, NAPB, IFT43, POLA1, POLA2, MLF1, TAB1, MEX3A, LRRC45, OCRL, ASPHD1, ATP6V1A, PDXP, RHOH, HECW1, UBE2D4, MTMR6, GREB1L, CHFR, RPLP1, MYH8, ZNF428, SPATA33,
WDFY3, PPP6R2, CENPW, C12orf57, COPS4, TRAF5, CPEB4, STK32C, MAP2, UBASH3B, ASB8, PNMA1, KBTBD11, ANK1, CAMK1, MTMR1, ST8SIA4, SIPA1L2, FHL1, MAP7D2, HOXB8, GKAP1, PRR14L, GCH1, TCP11L2,
ASB6, MAPK7, ATP6V1E1, FAAH, S100A3, SPC25, HPRT1, YBX2, GALT, RAB39A, FBXW11, CHN2, GNAO1, SCG2, GSTM4, SLC25A14, EFHD1, CGNL1, SNAP25, HDAC8, PDCL, TCAF1, CHN1, UCKL1, CCNE2,
CAMK4, MYT1, TUBB3, WDCP, TTC21B, MAD2L1, PANK1, NUDT10, PELI1, HSPA1L, RTL8A, PLXNA3, MPPE1, FBXW8, KIFBP, HERC3, RCAN1, SHB, TYMS, RTN3, FAM221A, BRAT1, LVRN, ZBTB34, SNAPC2,
GMNN, TCF4, REEP2, GAS2L3, CPE, NAALAD2, SESN2, NDRG2, CAMLG, KIF3C, DMD, MAEA, DAGLA, SYTL4, MANEAL, ADGRL2, ZBTB18, CSNK1E, AKAP11, HPCA, GAP43, PALM, TRAK2, RBBP7, TIGD5,
MAP1LC3A, INSM1, PACSIN1, KHDRBS3, SCUBE2, TRIB3, RNF41, ENC1, VWA5B2, SPC24, YAE1, CHMP1A, SELENOI, GABARAPL1, STMN1, TUBG1, LARP1B, STRN4, CPLX1, CHML, PRR3, IFT81, IL1RN, XRCC3, GSTT1,
POLE3, ZNRF2, PSMA4, AMER2, WDR35, SNRK, CD96, RIMS3, FTO, KPNA2, HECTD1
